Organism: Homo sapiens
Source: Enrichr library BioPlex 2017
Set type: proteins that physically interact with the named protein or belong to its complex
Resource: http://bioplex.hms.harvard.edu/

Genes (15):
ADGRL1 ADGRL2 ADGRL3 BLZF1 FLRT3 PCDH17 PCDH7 PCDHGC3 PIK3CA PIK3CB PIK3R1 PIK3R2 PIK3R3 RADIL TCAF2

Gene list: FLRT1
